Organism: Rattus norvegicus
Source: Gene Ontology annotations
Aspect: biological process
Evidence codes: IEA electronic annotation; ISO sequence orthology; ISS sequence or structural similarity

Genes annotated directly (4):
- Ptpn23 (protein tyrosine phosphatase, non-receptor type 23): involved in, ISO
- Tmem132a (transmembrane protein 132A): acts upstream of or within, ISO
- Vps35 (VPS35 retromer complex component): involved in, IEA; ISO
- Wls: involved in, ISO; ISS (part of positive regulation of Wnt signaling pathway) PMID:16678096

GO term: positive regulation of Wnt protein secretion
Any process that activates or increases the frequency, rate or extent of the controlled release of a Wnt protein from a cell.
Identifier: GO:0061357
Parent terms: is a positive regulation of cell communication; is a positive regulation of signaling; is a positive regulation of protein secretion; is a regulation of Wnt protein secretion
Regulates: positively regulates Wnt protein secretion
